Structure: H1R.app
Species: Caenorhabditis elegans
Database: Alliance of Genome Resources curated wild-type expression
Description: post-embryonic cell of pedigree H1R.app
Identifier: WBbt:0007151
Parent terms: is a post-embryonic cell

Genes expressed here (2):
- lon-3 (Cuticle collagen lon-3): (Nematoda Life Stage, in situ reporter) PMID:12019225
- lin-42 (PAS domain-containing protein;Period protein homolog lin-42): (Nematoda Life Stage, in situ reporter) PMID:10550049
